Organism: Homo sapiens
Source: Enrichr library lncHUB lncRNA Co-Expression
Set type: genes whose expression correlates most with the named gene across public RNA-seq samples
Resource: https://amp.pharm.mssm.edu/lnchub/

Genes (100):
OTOS LMO3 MGAT4C LRRC2 DRC11 DIRAS3 TRMT9B VSTM4 RSPH6A TPO WDR41 RTL5 PAX8 TMT1A STX12 ID4 PLPP3 HIRA SPRING1 MTCH1 DUOXA1 SLC25A29 OTP TMEM50B FAM167A
DUOX2 NDUFB2 INPP5J ATP13A4 C16orf46 LIPG ST6GAL2 RGS8 SNX5 TXNL1 TCERG1L DIO2 SDC2 PEF1 RIOX2 C16orf89 DAPK2 NKX2-1 APMAP SLC26A7 CRYBG3 C22orf39 MXRA7 ITGA9 HHEX
CTSB SLC41A1 GAL3ST3 ELAC1 KCNJ16 IYD KLHDC8A PDE8B MUC15 AFAP1L2 CLN5 FNDC7 SH3BGRL2 ZBED2 NKX1-1 TSHR TG TPMT KCNAB1 TMPRSS7 FSCN2 NPNT CYRIA FOXE1 DUOX1
LCN12 ID2 ZNF804B MESD SNTA1 DOCK3 BCAP29 LPCAT2 SLC26A4 OR4F6 GRIN2C CPQ SLC4A5 NDFIP1 SNX1 SLC39A10 DMRT3 RCBTB1 ENTREP1 NPM2 SLC30A2 AK1 DTX3 FBF1 FRMD3

Set: LINC02238
